ZNF570 (zinc finger protein 570)
Homo sapiens, ChEA3 tissue library, breast

Content: genes co-expressed with the factor in samples of this tissue

Co-expressed genes (300):
SIGLEC8, AC012454.4, TMEM116, CCDC38, DNM1P34, CCDC81, USP17L24, USP17L25, USP17L26, NME6, CTD-2206N4.4, PSPN, ZNF426, RP11-104C4.2, C2orf80, PSMD10P2, AL354828.1, SLC7A14, FOXN3P1, RP11-308D16.2, AZU1, RPS2P2, HAUS4P1, RP11-347J14.4, NLRP12,
PGA3, OR4X2, XKR5, CTC-281F24.3, TCEANC2, ZNF556, SPN, OR10A7, ZNF605, SAG, MOGAT3, ZNF677, ANKRD45, OR4K14, SPAG11B, WDR93, ADAM6, ARK2C, MTND4P30, HUNK, ZNF713, RP1-296G17.3, GTF2IP7, RP11-809N15.3, RP3-499B10.3,
RP11-444E17.6, ZNF347, AC105339.1, RP11-58E21.1, WDR31, CTD-3088G3.8, HTR1D, AC156455.2, BEST1, SFTPB, CA5A, CRX, MSANTD1, CCDC144CP, FAM78B, RP11-307A17.2, TNNT2, TTLL2, TRIM73, NPAP1P2, LRRC34, FAM86B3P, HAP1, GOLGA8R, DCDC1,
TPK1, UPB1, ZNF283, HYDIN, HINFP, RP11-77H9.1, BNIP3P28, KIR3DX1, ZNF230, RP1-217P22.2, BSNDP4, GGTLC2, ZNF154, ZNF674, FAM90A17, USP9YP3, TATDN3, ZNF554, ZNF557, RP11-346I3.2, CCNB3P1, AC005281.1, RP1-202I21.3, DACT3, SNX29P2,
ZNF774, ZNF566, ZNF850, IFT20, LHFPL5, PLCXD1, ZNF793, ANAPC1P1, ZNF549, AP006285.1, AP006285.2, ZNF383, LRRC19, CTB-134H23.3, AP005901.1, ART4, LRRC37A7P, CD180, CNKSR3, ZNF483, MLIP, ATP1A4, CRPPA, OR4A41P, HSP90AB7P,
AL354828.2, NPHP1, FOXL2NB, ANKUB1, MYH7B, MARK2P13, CA6, TMEM266, RAB42, WHAMM, KIRREL3, ZNF716, SLC4A5, MORN3, CYP4F62P, RP11-169L17.3, MEIOC, PIGL, MPLKIP, RP11-163O19.11, TAS2R4, CCDC62, LRTOMT, AC010886.2, LCTL,
USP17L23, CFAP221, RP11-266I3.1, RILPL2, PNLIPRP1, ARL17B, ABHD1, AC111200.2, NKAP, TBCCD1, DHODH, XPNPEP3, STAR, CNR2, CDHR4, RP11-111M22.2, CHRNA10, MED15P9, CCDC142, ISLR2, RP11-570L14.1, EIF1AY, DDX25, KCNE1, MTND5P16,
KCNQ2, MAPKAPK5, ZNF891, INGX, MRPS17P1, RPS6P23, ZNF669, RP3-403A15.5, USP17L27, USP17L28, USP17L29, USP17L30, SLC36A2, IGKV1OR2-2, LL22NC03-84E4.13, PUS10, FSD2, ZNF256, PCDHB1, UBOX5, PGA4, FKBP6, C2orf81, CERS5, AC110926.4,
SCAI, STMND1, RP11-19P22.6, NPFFR1, RYR1, TIMM21, RP11-407N8.4, RP11-10O17.1, SYT5, NOS2P1, ATP1B4, DSTNP2, ZNF430, METTL2B, DNAAF1, LPO, PPP5D1P, MS4A10, DGKB, OTOA, DRAXIN, RP11-339B9.1, SSX3, ZNF506, CA5B,
SLC51A, IGLV3-26, MRLN, CTD-2192J16.17, CTD-2197M16.1, LRRC36, RP11-15J10.8, TMEM236, GALR1, PCDHGA6, RP11-403I13.4, RP11-586D19.1, SLC25A34, MTATP6P21, ANKLE1, DDX50P1, CTD-2245F17.3, WBP1LP10, RP11-266K4.1, SPMIP5, CHRND, RP11-885B4.2, KIR3DL3, RP11-260N14.1, PDE6C,
RP11-51L5.4, NOS1, IDO2, MTO1, RPS6KA5, SMG1P7, TAC4, AGBL1, RP11-231P20.2, ZNF492, ENPP7P13, NANOG, RP11-335E14.1, RNF125, OR10A2, EID2B, LRRC57, CEACAMP11, CTD-2547L16.3, PRR19, TRBV22-1, CNBD2, RP11-378I6.2, RFX2, RADIL,
PRSS3P3, DDX18P6, LMAN1L, RP11-431K24.2, ZNF665, IFNNP, OR52P2P, CUL1P1, ZNF396, CRIPTO3, C2CD3, P2RX4, AC012362.3, OR9I2P, OLA1P3, CIBAR1P2, ZFP14, LCN15, EYA3, ZNF343, MDS2, FAAP24, CLK4, RP11-810P12.1, CH17-8C20.4
